DNA replication checkpoint signaling
Xenopus tropicalis, Gene Ontology annotations

A signal transduction process that contributes to a DNA replication checkpoint, that prevents the initiation of nuclear division until DNA replication is complete, thereby ensuring that progeny inherit a full complement of the genome.

Identifier: GO:0000076
Synonyms: DNA replication checkpoint; signal transduction involved in DNA replication checkpoint
Parent terms: is a DNA integrity checkpoint signaling
Child terms with annotated genes: mitotic DNA replication checkpoint signaling (9)
Aspect: biological process
Evidence codes: IBA biological aspect of ancestor; IEA electronic annotation; ISS sequence or structural similarity

Genes annotated directly (2):
- rpa2 (replication protein A2): acts upstream of or within, ISS
- tipin (timeless interacting protein): acts upstream of or within, IEA | involved in, IBA

Genes annotated directly: involved in, IBA (5):
cdt1, mdc1, rad9a, rad9b, timeless

Further genes annotated to more specific terms (9):
orc1 topbp1 hus1 znf830 rad17 ticrr clspn donson cdc6
